Organism: Rattus norvegicus
Source: miEAA, GO Annotations indirect mature

microRNAs (11):
- rno-miR-1-3p
- rno-miR-133a-3p
- rno-miR-146a-5p
- rno-miR-15b-5p
- rno-miR-16-5p
- rno-miR-199a-5p
- rno-miR-200a-3p
- rno-miR-21-5p
- rno-miR-34a-5p
- rno-miR-351-3p
- rno-miR-503-5p

microRNA set: protein polyubiquitination (GO:0000209)
